PROSER3
Homo sapiens, miEAA, miRTarBase mature

microRNAs (33):
- hsa-miR-1202
- hsa-miR-128-3p
- hsa-miR-185-3p
- hsa-miR-196a-5p
- hsa-miR-216a-3p
- hsa-miR-221-5p
- hsa-miR-3150a-5p
- hsa-miR-3150b-5p
- hsa-miR-331-3p
- hsa-miR-3613-3p
- hsa-miR-3614-3p
- hsa-miR-3681-3p
- hsa-miR-3972
- hsa-miR-4258
- hsa-miR-4283
- hsa-miR-4297
- hsa-miR-4438
- hsa-miR-4489
- hsa-miR-4684-5p
- hsa-miR-4707-3p
- hsa-miR-4731-5p
- hsa-miR-4755-3p
- hsa-miR-4793-5p
- hsa-miR-4794
- hsa-miR-5006-5p
- hsa-miR-548c-3p
- hsa-miR-548v
- hsa-miR-5581-5p
- hsa-miR-6502-3p
- hsa-miR-664a-5p
- hsa-miR-6789-3p
- hsa-miR-7151-3p
- hsa-miR-8073
